GO term: omega-6 fatty acid desaturase activity
Species: Macaca mulatta
Database: Gene Ontology annotations
Description: Catalysis of the introduction of an omega-6 double bond into the fatty acid hydrocarbon chain.
Identifier: GO:0045485
Parent terms: is a oxidoreductase activity, acting on paired donors, with incorporation or reduction of molecular oxygen
Aspect: molecular function
Evidence codes: IEA electronic annotation

Genes annotated directly (1):
- FADS1 (fatty acid desaturase 1): enables, IEA
